cytosolic large ribosomal subunit
Dictyostelium discoideum, Gene Ontology annotations

The large subunit of a ribosome located in the cytosol.

Identifier: GO:0022625
Parent terms: is a large ribosomal subunit; part of cytosolic ribosome
Aspect: cellular component
Evidence codes: IBA biological aspect of ancestor; IEA electronic annotation; ISS sequence or structural similarity

Genes annotated directly (8):
- rpl22 (S60 ribosomal protein L22): part of, IEA
- rplP2 (60S acidic ribosomal protein P2): part of, IEA
- rpl22a (S60 ribosomal protein L22): part of, IEA
- rpl38 (S60 ribosomal protein L38): part of, ISS; IBA
- rpl35 (S60 ribosomal protein L35): part of, IEA; IBA
- rpl15-2 (S60 ribosomal protein L15): part of, ISS; IBA
- rpl19 (S60 ribosomal protein L19): part of, IEA; IBA
- rpl15-1 (S60 ribosomal protein L15): part of, ISS; IBA

Genes annotated directly: part of, IBA (39):
- rpl11 (S60 ribosomal protein L11)
- rpl5 (60S ribosomal protein L5)
- rpl32 (S60 ribosomal protein L32)
- rpl8 (60S ribosomal protein L8)
- rpl12 (S60 ribosomal protein L12)
- rplp1B (60S acidic ribosomal protein P1 beta)
- rpl36a (S60 ribosomal protein L36a)
- rpl27 (S60 ribosomal protein L27)
- rpl35a (S60 ribosomal protein L35a)
- rpl31 (S60 ribosomal protein L31)
- rpl13a (S60 ribosomal protein L13a)
- rpl17 (S60 ribosomal protein L17)
- rpl18 (S60 ribosomal protein L18)
- rpl36 (S60 ribosomal protein L36)
- rpl10 (S60 ribosomal protein L10)
- rpl24 (S60 ribosomal protein L24)
- rpl23a (S60 ribosomal protein L23a)
- rpl23 (S60 ribosomal protein L23)
- rpl29 (S60 ribosomal protein L29)
- rpl34 (S60 ribosomal protein L34)
- rpl30 (S60 ribosomal protein L30)
- rpl7 (S60 ribosomal protein L7)
- rpl4 (60S ribosomal protein L4)
- rpl28 (hypothetical protein)
- rpl21 (S60 ribosomal protein L21)
- rpl7a (60S ribosomal protein L7a)
- rpl9 (60S ribosomal protein L9)
- rpl10a (S60 ribosomal protein L10a)
- rpl26 (S60 ribosomal protein L26)
- rpl13 (S60 ribosomal protein L13)
- rpl39 (60S ribosomal protein L39)
- rpl37 (ribosomal protein L37)
- rpl14 (S60 ribosomal protein L14)
- rpl6 (60S ribosomal protein L6)
- rplP0 (60S acidic ribosomal protein P0)
- rpl18a (S60 ribosomal protein L18a)
- rpl3 (60S ribosomal protein L3)
- rplP1 (60S acidic ribosomal protein P1)
- rpl27a (S60 ribosomal protein L27a)
